Organism: Danio rerio
Source: ZFIN single-gene phenotypes, by affected structure or process
Aspect: biological process

Genes whose perturbation gives this phenotype (36):
- znf536 (zinc finger protein 536): (decreased process quality) znf536<ck109a/ck109a> ZDB-PUB-240209-9
- katnal2 (katanin p60 subunit A like 2): (decreased process quality) katnal2<zf3701/zf3701> ZDB-PUB-220813-3
- disc1 (DISC1 scaffold protein): (increased process quality) disc1<biz101/biz101> ZDB-PUB-230707-39; (decreased occurrence) disc1<f26/f26> (AB/TU) ZDB-PUB-221124-6
- dab1a (DAB adaptor protein 1a): (process quality) dab1a<ic3031/ic3031> ZDB-PUB-191015-11
- fcsk (fucose kinase): (decreased process quality) fcsk<hzu301/hzu301> (AB) ZDB-PUB-250307-29
- lpar3 (lysophosphatidic acid receptor 3): (process quality) lpar3<cy52/cy52> ZDB-PUB-200426-2
- pycr1a (pyrroline-5-carboxylate reductase 1a): (disrupted) pycr1a<cy51/cy51> (AB) ZDB-PUB-190517-1
- shank3b (SH3 and multiple ankyrin repeat domains 3b): (process quality) shank3b<fdu201/fdu201> (TU) ZDB-PUB-180406-5
- zgc:92360 (zgc:92360): (process quality) zgc:92360<uy71/uy71> ZDB-PUB-250317-6; (process quality) zgc:92360<uy71/+> ZDB-PUB-250317-6; (process quality) zgc:92360<uy70/+> ZDB-PUB-250317-6; 1 more
- neu1 (neuraminidase 1): (disrupted) neu1<zf3377/zf3377> ZDB-PUB-210701-5
- nrg1 (neuregulin 1): (decreased occurrence) nrg1<f27/f27> (AB/TU) ZDB-PUB-221124-6
- adgrl3.1 (adhesion G protein-coupled receptor L3.1): (process quality) adgrl3.1<zf3892/zf3892> (AB) ZDB-PUB-241115-8
- brsk2b (BR serine/threonine kinase 2b): (decreased occurrence) brsk2b<zf3706/zf3706> (TU) ZDB-PUB-220628-9
- shank3a (SH3 and multiple ankyrin repeat domains 3a): (decreased process quality) shank3a<zf4044/zf4044> ZDB-PUB-230702-32
- dnmt3ab (DNA methyltransferase 3 alpha b): (occurrence) dnmt3ab<cy54/cy54> ZDB-PUB-201120-86
- cln8 (CLN8 transmembrane ER and ERGIC protein): (decreased process quality) cln8<irc2/irc2> (AB) ZDB-PUB-250111-3
- fmr1 (fragile X messenger ribonucleoprotein 1): (process quality) fmr1<hu2787/hu2787> ZDB-PUB-170823-3
- maoa (monoamine oxidase a): (decreased process quality) mao<sa31732/+> ZDB-PUB-211214-12
- nr3c2 (nuclear receptor subfamily 3, group C, member 2): (process quality) nr3c2<ct867/ct867> (AB/TL) ZDB-PUB-190810-11
- top2a (DNA topoisomerase II alpha): (decreased occurrence) top2a<cz4/+> (AB/TU) ZDB-PUB-221124-6; (decreased occurrence) AB/TU + MO2-top2a ZDB-PUB-221124-6
- wfikkn1 (WAP, follistatin/kazal, immunoglobulin, kunitz and netrin domain containing 1): (disrupted) wfikkn1<osu2/osu2> ZDB-PUB-220405-24
- oxtrb (oxytocin receptor b): (decreased process quality) oxtrb<ync03/ync03> (AB) ZDB-PUB-220315-16; (increased process quality) oxtrb<ync03/ync03> (AB) ZDB-PUB-220315-16
- scgn (secretagogin, EF-hand calcium binding protein): (decreased occurrence) scgn<zf3193/zf3193> ZDB-PUB-230102-7; (decreased occurrence) scgn<zf3193/+> ZDB-PUB-230102-7
- nde1 (nudE neurodevelopment protein 1): (decreased process quality) nde1<zf3784/zf3784> (TU) ZDB-PUB-220305-9
- rfc2 (replication factor C (activator 1) 2): (increased occurrence) rfc2<ck179a/+> ZDB-PUB-241008-4
- srpk3 (SRSF protein kinase 3): (decreased process quality) srpk3<ck243a/ck243a> ZDB-PUB-240730-17; (decreased process quality) srpk3<ck243b/ck243b> ZDB-PUB-240730-17
- setd5 (SET domain containing 5): (process quality) setd5<zf3885/+> ZDB-PUB-230109-11
- otpa (orthopedia homeobox a): (process quality) otpa<m866/m866> ZDB-PUB-170119-15
- oxtra (oxytocin receptor a): (decreased process quality) oxtra<ync02/ync02> (AB) ZDB-PUB-220315-16; (disrupted) oxtra<wz16/wz16> ZDB-PUB-200229-14; (increased process quality) oxtra<ync02/ync02> (AB) ZDB-PUB-220315-16
- cdnf (cerebral dopamine neurotrophic factor): (disrupted) cdnf<hki3/hki3> ZDB-PUB-200708-23
- lepa (leptin a): (process quality) lepa<cy50/cy50> ZDB-PUB-181216-4
- nomo (nodal modulator): (decreased process quality) nomo<zf3952/zf3952> ZDB-PUB-240123-5
- dyrk1aa (dual-specificity tyrosine-(Y)-phosphorylation regulated kinase 1A, a): (process quality) dyrk1aa<krb1/krb1> ZDB-PUB-171013-11
- arid1b (AT-rich interaction domain 1B): (decreased process quality) arid1b<y607/y607> ZDB-PUB-230608-41; (decreased process quality) arid1b<y607/+> ZDB-PUB-230608-41
- ednraa (endothelin receptor type Aa): (process quality) ednraa<tj262/tj262> (AB) ZDB-PUB-190301-5
- reln (reelin): (process quality) reln<ic3032/ic3032> ZDB-PUB-191015-11

Phenotype: social behavior
Behavior directed towards society, or taking place between members of the same species. Occurs predominantly, or only, in individuals that are part of a group.
Identifier: GO:0035176
Synonyms: social behaviour
Parent terms: is a behavior; is a biological process involved in intraspecies interaction between organisms
